Organism: Homo sapiens
Source: Rat Genome Database disease ontology annotations
Evidence codes: EXP inferred from experiment; IAGP association of genotype and phenotype

Genes annotated directly (1):
- SARDH (sarcosine dehydrogenase): EXP from CTD; IAGP from ClinVar; IAGP from OMIM; 2 more

Disease: sarcosinemia
An amino acid metabolic disorder characterized by increased concentrations of sarcosine in plasma and urine that has material basis in homozygous or compound heterozygous mutation in the SARDH gene on chromosome 9q34.2.
Identifier: DOID:0112307
Synonyms: deficiency of sarcosin dehydrogenase complex; deficiency of sarcosine dehydrogenase complex; demethylation defect of N-methylglycine; hypersarcosinemia; SARCOS; SARCOSINE DEHYDROGENASE COMPLEX DEFICIENCY
Parent terms: is a autosomal recessive disease; is a mitochondrial metabolism disease; is a amino acid metabolic disorder
